# calcium ion transmembrane transport

Organism: Pseudomonas aeruginosa PAO1
Source: Gene Ontology annotations
Aspect: biological process
Evidence codes: IEA electronic annotation

A process in which a calcium ion is transported from one side of a membrane to the other by means of some agent such as a transporter or pore.

Genes annotated directly (3):
- PA2604 (hypothetical protein): involved in, IEA
- PA1190 (hypothetical protein): involved in, IEA
- PA1429 (cation-transporting P-type ATPase): involved in, IEA

Identifier: GO:0070588
Synonyms: calcium ion membrane transport; transmembrane calcium transport
Parent terms: is a calcium ion transport; is a monoatomic cation transmembrane transport
